protease binding
Homo sapiens, Harmonizome dataset GO Molecular Function Annotations 2015

Interacting selectively and non-covalently with any protease or peptidase. (Gene Ontology, GO_0002020)

Link: http://amigo.geneontology.org/amigo/term/GO:0002020
Set type: molecular function

Genes (90):
- LRP1 (LDL receptor related protein 1)
- TTN (titin)
- PARK7 (Parkinsonism associated deglycase)
- SERPINF2 (serpin family F member 2)
- TIMP2 (TIMP metallopeptidase inhibitor 2)
- TNFRSF1A (TNF receptor superfamily member 1A)
- TNFRSF10A (TNF receptor superfamily member 10a)
- CD70 (CD70 molecule)
- TWNK (twinkle mtDNA helicase)
- DVL3 (dishevelled segment polarity protein 3)
- PINK1 (PTEN induced kinase 1)
- RYR1 (ryanodine receptor 1)
- BIRC8 (baculoviral IAP repeat containing 8)
- TIMP3 (TIMP metallopeptidase inhibitor 3)
- PYCARD (PYD and CARD domain containing)
- FAP (fibroblast activation protein alpha)
- ALPI (alkaline phosphatase, intestinal)
- PRKN (parkin RBR E3 ubiquitin protein ligase)
- ADAMTSL4 (ADAMTS like 4)
- VCP (valosin containing protein)
- ECM1 (extracellular matrix protein 1)
- CHL1 (cell adhesion molecule L1 like)
- SLC6A3 (solute carrier family 6 member 3)
- CST3 (cystatin C)
- A2M (alpha-2-macroglobulin)
- BDKRB2 (bradykinin receptor B2)
- LONP2 (lon peptidase 2, peroxisomal)
- VWF (von Willebrand factor)
- INSL3 (insulin like 3)
- PANX1 (pannexin 1)
- FN1 (fibronectin 1)
- SERPINB13 (serpin family B member 13)
- ITGAV (integrin subunit alpha V)
- SERPINE1 (serpin family E member 1)
- IL1R1 (interleukin 1 receptor type 1)
- CCBE1 (collagen and calcium binding EGF domains 1)
- TNF (tumor necrosis factor)
- SERPINA5 (serpin family A member 5)
- TYSND1 (trypsin like peroxisomal matrix peptidase 1)
- UBC (ubiquitin C)
- SRI (sorcin)
- RNF139 (ring finger protein 139)
- INS (insulin)
- SERPINA1 (serpin family A member 1)
- TNFAIP3 (TNF alpha induced protein 3)
- NOL3 (nucleolar protein 3)
- FURIN (furin, paired basic amino acid cleaving enzyme)
- FLOT2 (flotillin 2)
- NDUFS7 (NADH:ubiquinone oxidoreductase core subunit S7)
- BCL10 (BCL10 immune signaling adaptor)
- TP53 (tumor protein p53)
- RAD23A (RAD23 nucleotide excision repair protein A)
- SERPINB6 (serpin family B member 6)
- TIMP4 (TIMP metallopeptidase inhibitor 4)
- RFFL (ring finger and FYVE like domain containing E3 ubiquitin protein ligase)
- SERPINB9 (serpin family B member 9)
- SELL (selectin L)
- BCL2 (BCL2 apoptosis regulator)
- ADRM1 (ADRM1 26S proteasome ubiquitin receptor)
- MALT1 (MALT1 paracaspase)
- LCN2 (lipocalin 2)
- COMP (cartilage oligomeric matrix protein)
- DERL1 (derlin 1)
- F3 (coagulation factor III, tissue factor)
- CSTB (cystatin B)
- ITGB3 (integrin subunit beta 3)
- THAP5 (THAP domain containing 5)
- TIMP1 (TIMP metallopeptidase inhibitor 1)
- FADD (Fas associated via death domain)
- ELANE (elastase, neutrophil expressed)
- SERPINB4 (serpin family B member 4)
- SERPINB3 (serpin family B member 3)
- KIT (KIT proto-oncogene, receptor tyrosine kinase)
- BRCA2 (BRCA2 DNA repair associated)
- CD28 (CD28 molecule)
- POLG (DNA polymerase gamma, catalytic subunit)
- OS9 (OS9 endoplasmic reticulum lectin)
- ADAMTS4 (ADAM metallopeptidase with thrombospondin type 1 motif 4)
- CSTA (cystatin A)
- CFLAR (CASP8 and FADD like apoptosis regulator)
- NFRKB (nuclear factor related to kappaB binding protein)
- CRADD (CARD and death domain containing adaptor protein)
- MBP (myelin basic protein)
- ITGA3 (integrin subunit alpha 3)
- TRIP4 (thyroid hormone receptor interactor 4)
- ITGB1 (integrin subunit beta 1)
- DPP4 (dipeptidyl peptidase 4)
- SART3 (spliceosome associated factor 3, U4/U6 recycling protein)
- FLOT1 (flotillin 1)
- SERPINC1 (serpin family C member 1)
